Erythrokeratoderma
Homo sapiens, Harmonizome dataset DisGeNET Gene-Disease Associations

Link: https://www.disgenet.org/browser/0/1/0/C0432330
Set type: disease
Association: gene-disease associations curated from genetic association studies
Measurement: genetic association by data aggregation from genome-wide association and other genetic association studies

Genes (9):
GJB4, HLA-DOA, GJA1, SLURP1, KDSR, GJB3, DCPS, LORICRIN, PLAU
